Organism: Aspergillus nidulans FGSC A4
Source: Gene Ontology annotations
Aspect: biological process
Evidence codes: IEA electronic annotation

Genes annotated directly (1):
- ANIA_05815 (aurora family serine/threonine-protein kinase): involved in, IEA

Further genes annotated to more specific terms (15):
ANIA_00696 ANIA_01545 ANIA_02439 ANIA_02511 ANIA_02927 ANIA_03927 ANIA_03946 ANIA_04085 ANIA_05495 ANIA_05797 ANIA_08751 ANIA_09435 bimG cdcA skpA

GO term: regulation of mitotic sister chromatid segregation
Any process that modulates the frequency, rate or extent of sister chromatid segregation during mitosis.
Identifier: GO:0033047
Parent terms: is a regulation of sister chromatid segregation
Regulates: regulates mitotic sister chromatid segregation
Child terms with annotated genes: regulation of mitotic spindle elongation (3); negative regulation of mitotic sister chromatid segregation (10); positive regulation of mitotic sister chromatid segregation (3); regulation of mitotic cell cycle spindle assembly checkpoint (4); regulation of attachment of mitotic spindle microtubules to kinetochore (2)
